PMC3507169-supp Bio.20121594 bio.20121594-tableS1.pdf-17-BAZ2B BAZ2B
Homo sapiens, Enrichr library Rummagene transcription factors

Study: PMC3507169
Set type: gene sets mined from supplementary tables of open-access papers
Resource: https://rummagene.com/

Genes (98):
ACAD8, ADAMTS2, ADNP2, APEX2, ARHGAP11A, ATP11B, BRD1, BRD4, C2CD5, CAPN7, CCDC22, CCP110, CD302, CEP152, CEP170, CLINT1, CNPY2, COMMD9, CPM, DHX34, DIPK1A, DNTTIP2, DOCK10, ENPP4, ERCC6,
F13A1, FAM120A, FAM162A, FAM20B, FAN1, GCAT, GNPAT, GPR160, GRHL1, HACD1, HEBP2, HELZ, HERPUD1, HIBCH, IFT140, IL17B, INPP5F, KLHDC2, LPIN2, LRRC14, LSM3, MAPKAP1, MGAT4B, MORC2, MTSS1,
MTX2, N4BP2L2, NAV3, NCAPD2, NLGN1, OGN, PDCD4, PIK3R4, PITRM1, PKP4, POLR1H, PPP1R26, PTDSS1, RAB30, RND1, RNF10, RSPH14, SACS, SERP1, SESN1, SH3PXD2A, SLC25A13, SLC43A3, SMPX, SNX17,
SPEN, SRPX2, STXBP6, SUPT7L, TAC1, TCAF1, TDRD7, TEKT2, TFCP2L1, TM9SF4, TMEM63A, TMEM97, TRAM1, TRIM66, TSPAN13, UBTF, UBXN4, USP34, ZHX2, ZNF267, ZNF318, ZNF836, ZNF841
